Disease: nephrotic syndrome, type 21
Species: Homo sapiens
Database: GenCC gene-disease validity submissions
Identifier: MONDO:0032826

Genes (1):
- AVIL (advillin): limited (autosomal recessive, ClinGen) PMID:29058690; limited (unknown, Labcorp Genetics (formerly Invitae)) PMID:29058690
